Organism: Homo sapiens
Source: ChEA3 tissue library, breast
Content: genes co-expressed with the factor in samples of this tissue

Co-expressed genes (300):
CBX7 ZC3H7B AL513122.2 WDTC1 ADGRA2 TNS1 ARHGEF40 SYNPO LTBP2 LMOD1 HSPG2 ADD1 TNS2 LAMB2 LRP1 CIC WDR81 DCHS1 SUN2 LTBP4 SKI TNXB SEMA3G VWF ANP32BP2
CTD-2522E6.4 RERE AQP1 LTBP3 ECE1 RPS11P7 RASIP1 ANGPTL2 SCN4B LRP10 IER2 RPL29P7 H6PD RP11-15J10.9 PALM LIMS2 HSPA12B AOC3 ZDHHC1 ZBTB47 CDH5 RP11-244K5.7 RP11-467I20.3 RPS20P21 MYO1C
SELENON ITM2A ARHGEF17 RAI2 ENG SLIT3 ITGA7 RP11-452D12.1 CX3CL1 NOTCH3 NUCB1 AC255361.1 ZCCHC24 ADAMTS5 RPL21P44 ADRA2A PNMA8B MYH11 TRIM8 EPCIP SORBS3 MOCS1 NOTCH4 PNPLA2 NISCH
CTDSP2 HSPB6 CTD-2410N18.1 ARHGEF15 EHD2 APBB1 NPR1 CAMTA2 GIMAP6 KANK3 SMG6 STAT5A SCAP AC018463.4 PDZRN3 HDAC5 RAPGEF1 ROBO4 CTIF EIF4A1P3 EGR1 GSN BOK MFAP4 DNAJC19P7
LRP5 TCN2 NATD1 CALCOCO1 NFIC RP11-958N24.1 SORBS1 SNX33 MCAM LIPE PLEKHM2 GIMAP8 ACACB EPAS1 PLPP1 SLIRP-OT1 NCOR2 ACTA2 ANKRD12 ARID5A PIP5K1C MINK1 CD300LG CYGB ITIH5
PDGFRB TEF DGCR2 C1QTNF1 CLEC14A TIE1 CD248 RETSAT PDE2A TRARG1 HIC1 AHDC1 RP11-365O16.5 DIPK2B SLC12A4 GPX3 DAB2IP ZER1 SERPING1 SCRN2 TEK RP11-49E18.1 ZNF853 AC009961.5 VAMP2
CD34 TFE3 FCGRT PLVAP FMO2 MGLL PTPRB TLE2 ZNF423 KANK2 RP11-739N20.3 PLIN4 DENND2B CYB5R3 SPARCL1 FBXW4 ADCY4 VDAC2P2 DEPP1 ADAM33 TNN TIMP3 ASPNAT TPPP EBF1
USP19 PCDH12 SCARA5 FILIP1L TSHZ3 CD247 PKDCC PFKFB3 COL18A1 MRGPRF PCDHGB7 RP1-164L12.1 EZH1 SH2D3C ECM2 ABL1 DLL4 KCTD12 DAAM2 ISM1 GPD1 RAMP2 EGR2 TNFSF12 KRT10-AS1
SLC27A1 PER1 MEGF8 CPXM2 CRTC3 PALMD CNN1 DCAF5 ACVRL1 PLXND1 LDB2 DPT PARP3 NACAD FCGBP PLD3 PLEKHA4 PLEKHO2 TGFBR3 RALGDS ZNF219 DOCK6 CRY2 EFEMP2 ZFP36L1
TRAV12-1 MAP3K6 SIK2 IGF2 ENTREP1 ZNF496 KDR NCKAP5L IRS2 FYCO1 PER2 ACADS WASF2 SRF PHLDB1 CLDN5 ADIPOQ CCDC3 GJA4 C17orf107 PODN GALNT16 TOM1L2 RPS11 CTDSP1
MKNK1 TMEM204 ADGRL4 CNTFR PRAG1 GLI3 C1RL KCNIP2 CD93 A2M PPP1R12B CD36 CYYR1 MATN2 MED16 ISLR STAB1 ARHGAP1 EMILIN1 TGFB1I1 CASKIN2 RAB3IL1 GNAI2 NDST1 HDAC7
HYAL2 PRR12 C1R PTPRF NMRAL1 LPL FES ARHGAP31 PTPRS FOS PLIN1 FLT4 KIF26A FBLN2 CAVIN1 TLN1 SERPINF1 KIAA1217 CFD ATN1 AK5 GPRC5B GPIHBP1 SP2 ZSCAN18

Transcription factor: ZBTB4 (zinc finger and BTB domain containing 4)
